Organism: Homo sapiens
Source: Enrichr library Rummagene kinases
Set type: gene sets mined from supplementary tables of open-access papers
Resource: https://rummagene.com/

Genes (630):
ABCE1 ABHD3 ADAMTS12 ADAMTS4 ADAT1 ADGRD1 ADGRV1 ADORA2B AFG3L2 AGGF1 AIMP2 ALDH1A2 ALG1 ALG1L2 ALG2 ALG5 ALG6 ALMS1 AMD1 AMIGO2 ANAPC7 ANKRD16 ANKRD26 ANKRD52 AP5M1
APC AQP2 ARHGAP11A ARHGAP31 ARHGEF10 ARHGEF39 ASAP3 ASNSD1 ASPM ATAD2 ATAD5 ATMIN ATPSCKMT B3GALT6 BAG1 BLM BLTP2 BRCA1 BRCA2 BRCC3 BRF1 BRIP1 C1QTNF3 C2CD3 CALHM5
CARD6 CASP8AP2 CAVIN2 CBX6 CCDC138 CCDC150 CCDC18 CCDC88A CCNA2 CCNE2 CCNF CCNY CCT6A CD3E CDC25A CDC6 CDC7 CDCA2 CDHR3 CDK13 CENPE CENPN CENPO CENPQ CEP72
CFAP73 CHAC1 CHAF1A CHAF1B CHAMP1 CHMP7 CHPT1 CHRNA4 CHRNA5 CHTF8 CHURC1-FNTB CIAPIN1 CILK1 CLN6 CLSPN COA7 COL11A2 CPTP CRLF3 CRYGS CSK CTAGE1 CTAGE15 CTAGE4 CTAGE6
CTAGE8 CTAGE9 CTDP1 CTDSP1 CTDSPL CTPS1 CTR9 CUL1 CUL3 CUL5 CYP2R1 CYREN CYS1 CYSRT1 DARS2 DBF4 DBR1 DCLRE1A DCLRE1C DCP1B DDX17 DEFB113 DENND2A DERPC DGCR8
DHRS13 DHRSX DHX9 DISP1 DNA2 DNAH5 DNAJA1 DOLK DPY19L3 DRC4 DRGX E2F8 EDEM3 EDNRB EDRF1 EEF2KMT EFCAB5 EIF3J EIF4A3 EIF5 ELAC1 ELP6 EME2 EML5 ERCC6L
ERCC6L2 ERG ERGIC1 ESF1 EXO1 EXOSC2 FAIM FAM111A FAM135A FAM25A FAM25C FAM25G FAM86B1 FAM86B2 FBXO43 FBXO5 FEN1 FGF8 FLRT2 FLYWCH1 FNTB FOXRED2 FUS GCC2 GDPGP1
GEN1 GINS1 GINS3 GNRH1 GOLGA1 GPATCH4 GPR52 GPR75 GRWD1 GTF2H3 GTPBP10 GXYLT1 H2AC25 H2AC4 H2AC8 H4C1 H4C11 H4C12 H4C13 H4C14 H4C15 H4C16 H4C2 H4C3 H4C4
H4C5 H4C6 H4C8 H4C9 HAP1 HAUS6 HCCS HEATR5A HELLS HGH1 HIBADH HNRNPM HOXB7 HRCT1 HSF2BP HSPH1 HYLS1 IL9R IMP3 INTS5 ISLR JAZF1 KAZN KCNMB3 KCNQ5
KIDINS220 KIF11 KIF15 KIF24 KIFBP KIN KIR2DL1 KIR2DL2 KIR2DL3 KIR2DL4 KIR2DL5A KIR2DL5B KIR2DP1 KIR2DS1 KIR2DS2 KIR2DS3 KIR2DS4 KIR2DS5 KIR3DL1 KIR3DL2 KIR3DL3 KIR3DP1 KIR3DS1 KLHDC4 KPNB1
KRT7 L3MBTL2 LACTB2 LAIR1 LAIR2 LANCL2 LEFTY2 LGALS2 LINGO1 LMNB1 LMO2 LRIF1 LRRC37A LRRC37A2 LRRC37A3 LRRC37B LRRCC1 LSG1 LTO1 LTV1 LYPD4 LYSMD4 MALT1 MAX MCAT
MCM10 MCM3 MCM6 MCM9 MDN1 METTL25B MFAP3 MGME1 MGST1 MIA2 MICALL2 MKI67 MKKS MMACHC MOB3A MOCS3 MON1A MPHOSPH8 MRFAP1 MRFAP1L1 MRM2 MRPL1 MRPL15 MRPS18B MRPS7
MRTO4 MSGN1 MSH2 MSH6 MT-ND6 MTBP MTERF2 MTFR1 MTRFR MYBL2 MYL1 N4BP1 NAA40 NAALADL1 NAIP NAT1 NAT2 NCAN NCLN NCOA5 NCOA6 NDC1 NDOR1 NDUFA10 NEXN
NIFK NIPAL1 NKAPD1 NKRF NKX6-2 NOL11 NOL6 NOL9 NOP14 NOP58 NPAT NRP1 NSUN2 NSUN6 NT5DC2 NUP214 NXF1 OBSCN OGDHL OGFOD1 OIP5 ORC6 PADI6 PAXIP1 PCARE
PCNA PCNT PCNX3 PDE3B PDGFC PDPR PDSS1 PHAF1 PHAX PHF14 PHF20L1 PHF23 PHLPP2 PHTF1 PIBF1 PIGW PKD2 PLAC8L1 POLA1 POLA2 POLE POLE2 POLQ POLR1A POLR3B
POLR3H POM121 POM121B POM121C POP4 PPID PPME1 PPP1R10 PPP2R1B PPP6R3 PPRC1 PRICKLE1 PRIM1 PRIMPOL PRKAB1 PRKACB PRMT6 PRMT7 PROSER1 PRPF39 PRPF40B PSPC1 PTER PTK2 PTRH2
PUS7 PYCR3 QRICH2 RAB28 RAD51 RAD54L RANBP2 RARS1 RBBP6 RBM45 REV3L REXO4 RFX7 RFXAP RHOBTB2 RHOU RIBC2 RIC8B RIF1 RIOX1 RIPK1 RNF220 RNF25 RNF40 ROCK2
ROR1 RRP36 RRS1 RTKN2 SACS SAFB SCYL3 SERTAD4 SETD1A SETMAR SETX SF1 SF3B4 SFPQ SFXN5 SGTA SH2D4A SH3BP5L SIDT1 SKA3 SKP2 SLC10A5 SLC12A2 SLC25A13 SLC25A24
SLC25A26 SLC25A44 SLC27A3 SLC27A4 SLC30A6 SLC35A5 SLC35C1 SLC35E3 SLC35F5 SLC38A12 SLC38A4 SLC45A4 SLC9A2 SMARCAD1 SMC2 SMCHD1 SMG8 SMIM12 SMURF2 SNAI2 SNRNP35 SNRPD1 SOS1 SPATS2L SPC25
SPDL1 SPRTN SRRD SRSF1 SRSF6 SSTR3 STARD7 STIM2 STK38 STXBP5 SURF2 SUV39H2 SUZ12 SYNCRIP SYNM TADA2A TAF6L TARDBP TAS2R10 TAS2R14 TAS2R19 TAS2R20 TAS2R30 TAS2R31 TAS2R33
TAS2R36 TAS2R43 TAS2R45 TAS2R46 TAS2R50 TASOR TBC1D24 TBCC TCERG1 TECPR2 TFAM TFIP11 TGS1 THADA THAP11 THAP7 THEM4 TIMM10 TIMM21 TIPIN TLE1 TM2D2 TM2D3 TM4SF19 TMEM138
TMEM184C TMEM209 TMEM217 TMEM217B TOE1 TPH1 TPTE TPTE2 TRAK2 TRAM2 TRAPPC10 TRAPPC12 TRIM21 TRIM26 TRIM27 TRMT10C TRMT6 TRMU TRPM7 TSEN2 TTBK1 TTF2 TUBB4B TUBD1 U2AF2
UBN1 UBXN8 UHRF1 UMPS UNC50 URB2 URM1 USP9X UTP14A UTP14C UTP20 UTP23 UTP4 VANGL1 VAPB VPS13C WASHC5 WDCP WDR3 WDR37 WDR5B WDR73 WDR74 WDR76 XRCC2
YAE1 YEATS4 YLPM1 ZBTB24 ZC3H4 ZDHHC3 ZFP30 ZFP82 ZHX1 ZMYM1 ZNF107 ZNF117 ZNF12 ZNF160 ZNF208 ZNF239 ZNF268 ZNF347 ZNF35 ZNF354C ZNF367 ZNF431 ZNF484 ZNF486 ZNF490
ZNF493 ZNF506 ZNF512B ZNF518B ZNF557 ZNF558 ZNF595 ZNF600 ZNF665 ZNF679 ZNF708 ZNF716 ZNF718 ZNF722 ZNF726 ZNF728 ZNF729 ZNF732 ZNF735 ZNF780A ZNF780B ZNF804A ZNF880 ZNF90 ZNF91
ZNF99 ZSCAN5A ZSCAN5B ZSCAN5C ZSCAN5DP

Gene list: PMC8933915-12935 2022 2542 MOESM1 ESM.xlsx-MDA-MET Vs MDA-CTR-Unnamed 7 MET
Study: PMC8933915
